methyltransferase complex
Macaca mulatta, Gene Ontology annotations

A protein complex that possesses methyltransferase activity.

Identifier: GO:0034708
Parent terms: is a transferase complex; part of intracellular anatomical structure
Child terms with annotated genes: methylosome (10); histone methyltransferase complex (72); eRF1 methyltransferase complex (1); RNA N6-methyladenosine methyltransferase complex (11); tRNA methyltransferase complex (15); mRNA cap methyltransferase RNMT:RAMAC complex (1)
Aspect: cellular component
Evidence codes: IEA electronic annotation

Genes annotated directly: part of, IEA (7):
TRMT11, RBFA, TRMT112, RIOK1, METTL15, RNMT, THUMPD2

Further genes annotated to more specific terms (101):
PRPF31, RUVBL1, SNRPD1, AEBP2, RNF2, HCFC2, RBM15B, KMT2B, METTL5, KDM6B, MAX, HSD17B10, KANSL1, KMT2C, PELP1, TRIM37, CBLL1, EZH1, TAF7, EED, KAT8, ERH, BACC1, ZNF335, CXXC1,
CLNS1A, INO80C, BOD1L1, METTL1, TRMT61A, METTL6, UTY, SNRPD2, SUZ12, RBM15, SETD1B, ASH2L, RCOR1, DYDC2, BOD1, HEMK2, MGA, WDR4, VIRMA, METTL4, KDM1A, HCFC1, WDR5, E2F6, SNRPG,
DNMT3L, METTL3, SNRPB, JARID2, EPOP, RUVBL2, DPY30, TRMT10C, RBBP4, TAF1, PRMT1, EZH2, PHF19, SIRT1, LOC697938, SARS1, KMT2D, F6RTA2, RBBP5, TEX10, METTL14, RBBP7, PAXIP1, CBX5, COPRS,
DYDC1, CHD8, PRMT5, PHF20, DIDO1, MCRS1, TRMT6, LAS1L, ZC3H13, TRMT61B, BUD23, KMT2A, WDR82, HDAC2, WTAP, TAF6, NCOA6, SETD1A, MEN1, SENP3, THUMPD3, PAGR1, KDM6A, ALKBH8, TAF4,
PHF1
